primary cutaneous amyloidosis
Homo sapiens, DISEASES (Jensen lab), knowledge channel; confidence from 1 to 5

An amyloidosis characterized by pruritus, skin scratching and by deposits of amyloid in the dermis.

Identifier: DOID:0050639
Synonyms: Amyloidosis IX; familial cutaneous lichen amyloidosis; familial lichen amyloidosis; familial primary localized cutaneous amyloidosis; PCA; primary localized cutaneous amyloidosis
Parent terms: is a Familial Amyloidosis; is a Genetic Skin Diseases
Child terms with annotated genes: Finnish type amyloidosis (8)

Genes annotated directly (3):
- GSN (gelsolin): confidence 4, AmyCo | confidence 5, MedlinePlus
- IL31RA (interleukin 31 receptor A): confidence 5, MedlinePlus
- OSMR (oncostatin M receptor): confidence 5, MedlinePlus

Genes annotated directly: confidence 4, AmyCo (14):
- APOE (apolipoprotein E)
- KRT5 (keratin 5)
- LGALS7 (galectin 7)
- C3 (complement C3)
- C9 (complement C9)
- ACTG1 (actin gamma 1)
- APCS (amyloid P component, serum)
- LAMA1 (laminin subunit alpha 1)
- SERPINA1 (serpin family A member 1)
- KRT1 (keratin 1)
- CST3 (cystatin C)
- ACTB (actin beta)
- KRT14 (keratin 14)
- ACTA2 (actin alpha 2, smooth muscle)
